Organism: Caenorhabditis elegans
Source: WormEnrichr library Coexpression Predicted GO Biological Process 2018
Set type: genes predicted for the term from their co-expression with genes already linked to it

Genes (59):
- apc-11 (Anaphase-promoting complex subunit 11)
- arv-1 (Protein ARV)
- blos-4 (Biogenesis of lysosome-related organelles complex 1 subunit 4)
- C56E6.2 (Ras-related protein Rab-21)
- cdl-1 (Histone RNA hairpin-binding protein)
- cebp-2 (CCAAT/enhancer-binding protein homolog 2)
- ceh-38 (Homeobox protein ceh-38;One cut domain family member)
- cfap-20 (Cilia- and flagella-associated protein 20)
- cic-1 (Cyclin-C)
- cks-1 (Cyclin-dependent kinases regulatory subunit)
- cpsf-4 (Cleavage and polyadenylation specificity factor subunit 4)
- cyb-1 (G2/mitotic-specific cyclin-B1)
- dpff-1 (Zinc finger protein dpff-1)
- dpy-30 (Dosage compensation protein dpy-30)
- ekl-4 (DNA methyltransferase 1-associated protein 1)
- elof-1 (Transcription elongation factor 1 homolog)
- F22B5.10 (Calcium load-activated calcium channel homolog)
- F54E7.9 (N-terminal methionine N(alpha)-acetyltransferase NatE)
- hel-1 (Spliceosome RNA helicase DDX39B homolog)
- his-72 (Histone H3.3 type 2)
- hpl-1 (Chromobox protein homolog hpl-1)
- hsb-1 (Heat shock factor-binding protein 1)
- knl-3 (Kinetochore NuLl)
- let-607 (CREB-H transcription factor homolog let-607)
- lig-4 (DNA ligase IV)
- lin-26 (Transcription factor lin-26)
- lin-37 (uncharacterized protein)
- lsm-3 (U6 snRNA-associated Sm-like protein LSm3)
- mbk-2 (Dual specificity tyrosine-phosphorylation-regulated kinase mbk-2)
- mdt-18 (Mediator of RNA polymerase II transcription subunit 18)
- memb-1 (Golgi SNAP receptor complex member 2 homolog memb-1)
- mif-3 (MIF-like protein mif-3)
- mog-3 (Pre-mRNA-splicing factor CWC25 homolog)
- mrg-1 (Mortality factor related protein 1)
- mvb-12 (Multivesicular body subunit 12A)
- nfyb-1 (Nuclear transcription factor Y subunit nfyb-1)
- nyn-2 (Zc3h12a-like Ribonuclease NYN domain-containing protein)
- pal-1 (Homeobox protein pal-1)
- pap-1 (Poly(A) polymerase)
- pbrm-1 (Bromo domain-containing protein;HMG box domain-containing protein)
- pen-2 (Gamma-secretase subunit pen-2)
- pigu-1 (GPI transamidase component GAB1)
- rfc-3 (Replication factor C subunit 3)
- rnp-1 (RNA-binding protein rnp-1)
- rpb-7 (DNA-directed RNA polymerase II subunit RPB7)
- rsp-4 (putative splicing factor, arginine/serine-rich 4)
- rsp-6 (putative splicing factor, arginine/serine-rich 6)
- sam-4 (BLOC-1-related complex subunit 5)
- sld-5 (DNA replication complex GINS protein SLD5;DNA replication complex GINS protein SLD5 C-terminal domain-containing protein)
- sms-2 (Phosphatidylcholine:ceramide cholinephosphotransferase 2)
- snr-1 (Small nuclear ribonucleoprotein Sm D3)
- sorf-1 (Suppressor of organelle fusion 1)
- taf-10 (Transcription initiation factor TFIID subunit 10)
- top-1 (DNA topoisomerase 1)
- unc-61 (Septin;Septin-type G domain-containing protein)
- vps-28 (Vacuolar protein sorting-associated protein 28 homolog)
- W09G3.8 (Immediate early response 3-interacting protein 1)
- Y54G11A.9 (Core domain-containing protein)
- Y57G11C.33 (Ras modification protein ERF4)

Gene set: heparan sulfate proteoglycan biosynthetic process (GO:0015012)
